Organism: Mus musculus
Source: Mouse Genome Informatics, Mammalian Phenotype annotations of single-gene genotypes

Genes whose perturbation gives this phenotype (12):
- Pla2g4a (phospholipase A2, group IVA (cytosolic, calcium-dependent)): Pla2g4a<tm1Jvb>/Pla2g4a<tm1Jvb> PMID:9832165
- Tnfrsf1b (tumor necrosis factor receptor superfamily, member 1b): Tnfrsf1b<tm1Imx>/Tnfrsf1b<tm1Imx> PMID:12205053
- Parp1 (poly (ADP-ribose) polymerase family, member 1): Parp1<tm1Zqw>/Parp1<tm1Zqw> PMID:7698643
- Maob (monoamine oxidase B): Maob<tm1Shih>/Maob<tm1Shih> PMID:9326944
- Spp1 (secreted phosphoprotein 1): Spp1<tm1Blh>/Spp1<tm1Blh> PMID:17188882
- Gpr37 (G protein-coupled receptor 37): Gpr37<tm1.1Ryot>/Gpr37<tm1.1Ryot> PMID:17889953
- Faf1 (Fas-associated factor 1): Faf1<Gt(XK588)Byg>/Faf1<Gt(XK588)Byg> PMID:23307929
- Tnfrsf1a (tumor necrosis factor receptor superfamily, member 1a): Tnfrsf1a<tm1Imx>/Tnfrsf1a<tm1Imx> PMID:12205053
- Slc6a3 (solute carrier family 6 (neurotransmitter transporter, dopamine), member 3): Slc6a3<tm1.1Jaja>/Slc6a3<tm1.1Jaja> PMID:22143804
- Sncg (synuclein, gamma): Sncg<tm1Vlb>/Sncg<tm1Vlb> PMID:15147505
- Snca (synuclein, alpha): Snca<tm1Wtd>/Snca<tm1Wtd> PMID:12376616; Snca<tm1Rosl>/Snca<tm1Rosl> PMID:15147505
- Mapk10 (mitogen-activated protein kinase 10): Mapk10<tm1Flv>/Mapk10<tm1Flv> PMID:14704277

Phenotype: decreased susceptibility to dopaminergic neuron neurotoxicity
less than normal amount of dopaminergic neuronal cell death following exposure to a neurotoxic compound, such as MPTP-induced cell death occurring through interference in mitochondrial metabolism
Identifier: MP:0011452
Synonyms: decreased susceptibility to dopamine neuron neurotoxicity; reduced susceptibility to dopamine neuron neurotoxicity; reduced susceptibility to dopaminergic neuron neurotoxicity
Parent terms: is a decreased susceptibility to neuronal excitotoxicity
